Relations of Homo sapiens PKP4 in curated interaction databases, through Pathway Commons

PKP4 interacts with ABTB2 (BioGRID) [PMID 33961781]; AFDN (BioGRID) [PMID 34079125]; AKAP9 (HPRD) [PMID 10896674]; AMHR2 (BioGRID) [PMID 33961781]; APBA1 (BioGRID) [PMID 33961781]; APBA3 (IntAct/BioGRID) [PMID 28514442, 33961781]; APEX1 (BioGRID) [PMID 28986522]; ARF6 (BioGRID) [PMID 34079125]; ARHGAP21 (IntAct/BioGRID) [PMID 32203420]; ARMC8 (IntAct/BioGRID) [PMID 30482882, 33961781]; ATP6V1A (IntAct) [PMID 21674799]; ATP6V1B1 (BioGRID) [PMID 21674799]; ATPAF2 (IntAct/BioGRID) [PMID 25416956, 25910212, 31515488]; BACE2 (BioGRID) [PMID 33961781]; BRPF3 (BioGRID) [PMID 31753913]; C11orf52 (BioGRID) [PMID 34079125]; C16orf54 (IntAct/BioGRID) [PMID 28514442]; CAMK2A (BioGRID) [PMID 33961781]; CAPZA2 (IntAct/BioGRID) [PMID 26496610]; CAV1 (BioGRID) [PMID 34079125]; CCDC85A (BioGRID) [PMID 33961781]; CCL3 (BioGRID) [PMID 33961781]; CDC42 (BioGRID) [PMID 31871319]; CDH1 (IntAct/BioGRID) [PMID 12615965, 25468996, 34591612]; CDH12 (BioGRID) [PMID 33961781].
PKP4 interacts with CDH2 (BioGRID) [PMID 12615965]; CDH5 (BIND/IntAct/BioGRID/HPRD) [PMID 12426320, 28514442, 33961781]; CDH8 (IntAct/BioGRID) [PMID 28514442, 33961781]; CFAP184 (BioGRID) [PMID 33961781]; CFTR (IntAct) [PMID 36012204]; CLEC11A (IntAct/BioGRID) [PMID 26186194, 28514442, 33961781]; CLEC4A (BioGRID) [PMID 33961781]; CLTC (IntAct/BioGRID) [PMID 26496610]; CTNNA1 (BioGRID) [PMID 34079125]; CTNNA3 (IntAct/BioGRID) [PMID 28514442, 33961781]; CTNNB1 (IntAct/BioGRID) [PMID 12047349, 27684187, 33961781, 34079125]; CXADR (BioGRID) [PMID 34079125]; DIRAS3 (BioGRID) [PMID 34079125]; DLG1 (IntAct) [PMID 24550280, 29144123, 30126976]; DLG4 (IntAct) [PMID 29144123, 30126976]; DNAJC5 (BioGRID) [PMID 33957083]; DSC3 (BioGRID/HPRD) [PMID 12615965]; DSP (BIND/IntAct/BioGRID/HPRD) [PMID 12047349, 12426320, 12615965]; DTX2 (BioGRID) [PMID 35198878]; EBAG9 (BioGRID) [PMID 34079125]; EPB41L4A (BioGRID) [PMID 34079125]; EPHA4 (IntAct/BioGRID) [PMID 35384245]; EPHA5 (IntAct/BioGRID) [PMID 35384245]; EPHA7 (IntAct/BioGRID) [PMID 35384245]; ERBIN (IntAct/BioGRID/HPRD) [PMID 11711544, 11821434, 12047349, 16203728, 24550280].
PKP4 interacts with ESR1 (IntAct/BioGRID) [PMID 31527615]; ESR2 (BioGRID) [PMID 29509190]; FERMT3 (IntAct/BioGRID) [PMID 26496610]; FGFR2 (IntAct/BioGRID) [PMID 28514442, 33961781]; FLOT1 (BioGRID) [PMID 34079125]; FLRT1 (BioGRID) [PMID 33961781]; GABARAP (IntAct/HPRD) [PMID 16169070]; GJA1 (BioGRID) [PMID 34079125]; GJD3 (BioGRID) [PMID 34079125]; GLDC (BioGRID) [PMID 34244482]; GOLGA2 (IntAct/BioGRID) [PMID 25416956, 32296183]; GPRC5B (BioGRID) [PMID 33961781]; GTSE1 (IntAct/BioGRID) [PMID 26496610]; HAVCR2 (IntAct/BioGRID) [PMID 28514442, 33961781]; HNRNPH1 (BioGRID) [PMID 26760575]; HRAS (IntAct/BioGRID) [PMID 30194290, 30639242]; KCNE3 (BioGRID) [PMID 33961781]; KCNJ2 (IntAct) [PMID 32541000]; KCNJ5 (IntAct/BioGRID) [PMID 28514442, 33961781]; KCNK3 (IntAct) [PMID 36012204]; KIF14 (BioGRID) [PMID 31586073]; KIF20A (BioGRID) [PMID 31586073]; KRAS (IntAct/BioGRID) [PMID 30194290, 30639242, 34079125]; LAMP1 (BioGRID) [PMID 34079125]; LAMTOR1 (BioGRID) [PMID 34079125].
PKP4 interacts with LATS1 (IntAct/BioGRID) [PMID 24255178, 34079125]; LATS2 (BioGRID) [PMID 24255178]; LCK (BioGRID) [PMID 34079125]; LNX1 (BioGRID) [PMID 22889411]; LRRC7 (IntAct) [PMID 24550280]; LYN (BioGRID) [PMID 34079125]; LZTS2 (IntAct/BioGRID) [PMID 25416956]; MAGI1 (IntAct) [PMID 28514442]; MARCKS (BioGRID) [PMID 34079125]; MATR3 (IntAct/BioGRID) [PMID 26496610]; MCM2 (BioGRID) [PMID 25963833]; MINK1 (HPRD) [PMID 15032605]; MOV10 (BioGRID) [PMID 22658674]; MRAP2 (IntAct/BioGRID) [PMID 28514442]; MYC (BioGRID) [PMID 29467282]; NES (IntAct/BioGRID) [PMID 26496610]; NIN (BioGRID) [PMID 28718761]; NINL (BioGRID) [PMID 28718761]; NRAS (IntAct/BioGRID) [PMID 30194290, 30639242]; NTRK3 (IntAct/BioGRID) [PMID 35384245]; NXF1 (BioGRID) [PMID 22658674]; OCLN (BioGRID) [PMID 34079125]; OGT (BioGRID) [PMID 32994395]; OSGEP (IntAct/BioGRID) [PMID 21900206]; PARD3 (BioGRID) [PMID 34079125].
PKP4 interacts with PATJ (IntAct) [PMID 29144123, 30126976]; PAXIP1 (BioGRID) [PMID 22990118]; PDZD2 (BIND/BioGRID) [PMID 10896674, 12370826]; PFDN1 (BioGRID) [PMID 33961781]; PGAM1 (IntAct/HPRD) [PMID 16169070]; PKHD1 (BioGRID) [PMID 34079125]; PLEKHA4 (BioGRID) [PMID 31091453]; PSEN1 (BIND/IntAct/BioGRID/HPRD) [PMID 10037471, 10092585]; PTGER3 (IntAct/BioGRID) [PMID 26186194, 28514442, 33961781]; PTPRC (IntAct) [PMID 19167335]; PTPRJ (IntAct) [PMID 19167335]; PTPRK (IntAct/BioGRID) [PMID 27880917]; RAB11A (BioGRID) [PMID 34079125]; RAB2A (BioGRID) [PMID 34079125]; RAB35 (BioGRID) [PMID 34079125]; RAC1 (BioGRID) [PMID 31871319]; RAC2 (BioGRID) [PMID 31871319]; RAC3 (BioGRID) [PMID 31871319]; RACGAP1 (IntAct/BioGRID) [PMID 26496610]; RHOA (BioGRID) [PMID 31871319]; RHOB (BioGRID) [PMID 31871319, 34079125]; RHOC (BioGRID) [PMID 31871319]; RHOD (BioGRID) [PMID 31871319]; RHOF (BioGRID) [PMID 31871319]; RHOG (BioGRID) [PMID 31871319].
PKP4 interacts with RHOH (BioGRID) [PMID 31871319]; RHOJ (BioGRID) [PMID 31871319]; RHOQ (BioGRID) [PMID 31871319]; RHOU (BioGRID) [PMID 31871319]; RHOV (BioGRID) [PMID 31871319]; RND1 (BioGRID) [PMID 31871319]; RND2 (BioGRID) [PMID 31871319]; RND3 (BioGRID) [PMID 31871319]; RPS6KA2 (BioGRID) [PMID 31678930]; RYK (BioGRID) [PMID 33961781]; SAV1 (IntAct/BioGRID) [PMID 24255178]; SCRIB (IntAct/BioGRID) [PMID 24550280, 29144123, 30126976]; SNX27 (BioGRID) [PMID 34315543]; SOX2 (BioGRID) [PMID 34732716]; STK11 (IntAct/BioGRID) [PMID 34591612]; STX4 (BioGRID) [PMID 34079125]; STX6 (BioGRID) [PMID 34079125]; TACR1 (IntAct/BioGRID) [PMID 28514442, 33961781]; TACR3 (BioGRID) [PMID 33961781]; TAX1BP3 (BioGRID) [PMID 33961781]; TMEM17 (IntAct/BioGRID) [PMID 26638075]; TMEM52B (IntAct/BioGRID) [PMID 28514442, 33961781]; TNIP2 (BioGRID) [PMID 27609421]; TRIM23 (IntAct/BioGRID) [PMID 25416956]; TRIM25 (BioGRID) [PMID 29117863].
PKP4 interacts with TRIM66 (BioGRID) [PMID 31753913]; UBASH3B (BioGRID) [PMID 21516116]; USP15 (BioGRID) [PMID 33961781]; USP7 (IntAct/BioGRID) [PMID 26496610]; VIRMA (BioGRID) [PMID 29507755]; ZBTB10 (BioGRID) [PMID 30629181]; ZFPL1 (BioGRID) [PMID 34079125]; ZRANB1 (BioGRID) [PMID 35944360].